GO term: circulatory system process
Species: Bos taurus
Database: Gene Ontology annotations
Description: An organ system process carried out by any of the organs or tissues of the circulatory system. The circulatory system is an organ system that moves extracellular fluids to and from tissue within a multicellular organism.
Identifier: GO:0003013
Parent terms: is a system process
Child terms with annotated genes: heart process (46); vascular process in circulatory system (90); blood circulation (159)
Aspect: biological process
Evidence codes: IEA electronic annotation

Genes annotated directly (1):
- SVEP1 (sushi, von Willebrand factor type A, EGF and pentraxin domain containing 1): involved in, IEA

Further genes annotated to more specific terms (177):
A0AAF6ZA83, ABCG2, ACE, ACE2, ACE3, ACTC1, ACVRL1, ADIPOQ, ADM, ADORA2B, ADRA1A, ADRA1B, ADRA1D, ADRA2A, ADRA2B, ADRA2C, ADRB1, ADRB2, ADRB3, AGER, AGT, AGTR1, AGTR2, AGTRAP, ANGPT1,
ANK2, ANPEP, APLN, APOE, ATP1A2, ATP1B1, AVP, AVPR1A, AVPR1B, AVPR2, BCR, BMP6, BMPR2, CACNA2D1, CALHM5, CARTPT, CASR, CDH5, CORIN, CPS1, CSRP3, CTNNBIP1, DDAH1, DLL1, DNM1L,
DOCK4, DOCK5, DRD1, DRD5, EDN1, EDN2, EDN3, EDNRA, EDNRB, EMILIN1, ENPEP, F2R, F2RL1, F5, FABP5, FGG, FYN, GATA6, GCH1, GCLM, GNA11, GNA12, GNA13, GPR37L1, GPR4,
GPX1, GRK2, GSN, HRH1, HRH2, HTR1A, HTR1B, HTR1D, HTR2B, HTR7, ID2, ITGA4, ITGB1, ITGB1BP1, KCNA5, KCNH2, KCNJ2, KCNJ5, KCNK3, KCNMA1, KCNQ1, KNG1, LOC509034, LRP5, MFSD2A,
MME, MYH7, MYL12A, MYL2, MYL3, MYL7, MYLK, NOS1, NOS2, NOS3, NPFF, NPPA, NPPB, NPR1, NPR3, OR51E2, OXTR, P2RX4, P2RY2, PDE2A, PDE3A, PIK3CA, PPCS, PRCP, PREP,
PTPRJ, QRFP, RAMP2, RAMP3, RANGRF, REN, ROCK1, RYR2, SCN11A, SCN1A, SCN1B, SCN2B, SCN3B, SCN4B, SCN5A, SCPEP1, SERPINF2, SGCD, SGCG, SLC16A2, SLC1A1, SLC1A2, SLC1A3, SLC1A6, SLC1A7,
SLC27A1, SLC2A5, SLC5A1, SLC5A6, SNTA1, SOD1, SPX, TAC3, TBXA2R, TCAP, TGFB1, TJP2, TJP3, TNNC1, TNNI1, TNNI3, TNNT2, TPM1, UTS2, UTS2B, UTS2R, VAMP2, WNK1, WNK4, YAP1,
ZDHHC21, ZNHIT1
